Disease: red color blindness
Species: Homo sapiens
Database: Alliance of Genome Resources disease annotations
Identifier: DOID:13910
Synonyms: CBP; partial colorblindness, protan series; protan defect; protanopia
Parent terms: is a color blindness
Evidence codes: IAGP association of genotype and phenotype

Associated genes (1):
- OPN1LW (opsin 1, long wave sensitive): implicated, IAGP
